ATPAF1
Homo sapiens, miEAA, miRTarBase mature

microRNAs (28):
hsa-miR-1275, hsa-miR-128-3p, hsa-miR-1296-3p, hsa-miR-151a-5p, hsa-miR-151b, hsa-miR-155-5p, hsa-miR-19a-3p, hsa-miR-19b-3p, hsa-miR-216a-3p, hsa-miR-27a-3p, hsa-miR-27b-3p, hsa-miR-3148, hsa-miR-3681-3p, hsa-miR-4447, hsa-miR-4472, hsa-miR-4525, hsa-miR-4665-5p, hsa-miR-4668-5p, hsa-miR-4723-5p, hsa-miR-4727-3p, hsa-miR-4731-3p, hsa-miR-4801, hsa-miR-5010-5p, hsa-miR-5698, hsa-miR-6080,
hsa-miR-625-5p, hsa-miR-6870-5p, hsa-miR-7111-5p
